Stomach - T-cells (cell type enriched in tissue)
Homo sapiens, Human Protein Atlas

Genes (66):
ACAP1, APBA2, BCL11B, BTN3A1, CAMK4, CARMIL2, CCL5, CCR5, CD101, CD2, CD226, CD244, CD247, CD3D, CD3E, CD3G, CD52, CD6, CD8A, CD8B, CD96, CXCR3, CXCR6, FASLG, GATA3,
GFI1, GPR25, GPR55, GZMA, GZMH, GZMM, IKZF1, IKZF3, IL7R, JAML, KLRC1, KLRC4, KLRD1, KLRK1, LCK, LPXN, MATK, NLRC3, PARP15, PRF1, RASAL3, SCML4, SEPTIN1, SIGLEC8, SIRPG,
SIT1, SKAP1, SLAMF6, SLFN12L, SLFN14, SPN, TBC1D10C, TBX21, THEMIS, TMC8, TMIGD2, TRAC, TRAF3IP3, TRBC2, UBASH3A, ZAP70
